# diabetes mellitus; insulin resistance

Organism: Homo sapiens
Source: Harmonizome dataset GAD Gene-Disease Associations
Set type: disease
Association: gene-disease associations curated from genetic association studies
Measurement: genetic association by data aggregation from genome-wide association and other genetic association studies

disease cluster belonging to disease group metabolic (Genetic Association Database)

Genes (7):
- ADIPOQ (adiponectin, C1Q and collagen domain containing)
- ADIPOR1 (adiponectin receptor 1)
- ADIPOR2 (adiponectin receptor 2)
- MT-ND1 (mitochondrially encoded NADH dehydrogenase 1)
- MT-ND4 (mitochondrially encoded NADH dehydrogenase 4)
- MT-TL2 (mitochondrially encoded tRNA leucine 2 (CUN))
- PPARG (peroxisome proliferator activated receptor gamma)
